Organism: Canis lupus familiaris
Source: Gene Ontology annotations
Aspect: biological process
Evidence codes: IEA electronic annotation

Genes annotated directly (1):
- TTK (TTK protein kinase): involved in, IEA

Further genes annotated to more specific terms (27):
ZNF207, ZW10, TRIP13, MAD2L1, KLHL22, ZWILCH, SPDL1, PLK1, MAD1L1, TPR, BUB1B, FBXO5, ZWINT, LOC100684931, A0A8I3P4A2, CHFR, LOC100687713, HASPIN, USP44, IK, BUB1, RAD21, ATM, MOS, KNTC1,
BIRC5, TEX14

GO term: negative regulation of metaphase/anaphase transition of cell cycle
Any process that stops, prevents or reduces the frequency, rate or extent of metaphase/anaphase transition of cell cycle.
Identifier: GO:1902100
Synonyms: down regulation of metaphase/anaphase transition of cell cycle; down-regulation of metaphase/anaphase transition of cell cycle; downregulation of metaphase/anaphase transition of cell cycle
Parent terms: is a negative regulation of cell cycle phase transition; is a regulation of metaphase/anaphase transition of cell cycle
Regulates: negatively regulates metaphase/anaphase transition of cell cycle
Child terms with annotated genes: negative regulation of mitotic metaphase/anaphase transition (26); negative regulation of metaphase/anaphase transition of meiotic cell cycle (3)
